microRNA set: HOXD3
Species: Homo sapiens
Database: miEAA, NPInter mature

microRNAs (10):
- hsa-miR-103a-2-5p
- hsa-miR-139-3p
- hsa-miR-141-3p
- hsa-miR-15b-5p
- hsa-miR-16-1-3p
- hsa-miR-195-3p
- hsa-miR-200a-5p
- hsa-miR-424-5p
- hsa-miR-497-3p
- hsa-miR-6884-5p
